Transcription factor: ZNF770 (zinc finger protein 770)
Species: Homo sapiens
Database: ChEA3 tissue library, lung
Content: genes co-expressed with the factor in samples of this tissue

Co-expressed genes (300):
SLC38A1, USP9X, IMMP1LP1, RP1-180M12.1, RP4-800G7.3, AC006026.1, RP11-119H12.1, TOMM22P5, CIAO2AP1, RP11-58H15.3, TCEA1P1, HNRNPA3P13, RPL30P3, RP11-285A15.1, RP5-1033K19.2, RP11-511B23.4, ZNF736P8Y, MTCO1P43, PRR32, DPRXP7, AC083760.1, CASP1P1, RP11-421N10.1, CDRT15P10, RP11-218E15.1,
RP11-485B17.10, MTATP6P14, MTND2P7, UBE2WP1, OR4A44P, RP11-281O15.2, RP11-684B20.1, CCNG2P1, RP3-425C14.7, RP1-95L4.2, ENO1P3, RP11-467J12.3, OR10Q2P, TGIF2LY, H1-8, UTS2, RP11-119H12.4, RP11-707M1.7, CDC42P5, PHF6, OR5AN1, DEFB121, TAAR4P, RPUSD4, RPS7P6,
RP11-346K17.3, RPL37P21, CDY3P, KRTAP19-11P, USP9YP35, CRYGGP, BRK1P2, RPS28P1, NDUFB2P1, CTC-451A6.5, RP13-577H12.3, RP11-528A4.3, RP11-126D17.1, MAPK6, RP11-332E19.1, RP11-321E2.7, RP13-619I2.2, RPL30P9, AC132479.4, USP9YP14, RP5-1108M17.5, FAM90A16, CEACAMP4, OR8S21P, KRTAP19-8,
AC008264.4, TBC1D3P4, POLR3KP1, RP11-136I13.2, RAF1P1, CTD-2015B23.2, PCMTD1P1, OR4C4P, OR2H4P, RPL7P28, XPOT, SSX9P, AC011515.2, RP11-349G13.3, RP11-578F21.2, RP3-378P9.2, OR5D3, KRTAP10-11, WHRN, SFPQP1, RP3-508D13.1, RP11-144M17.1, DPPA5P2, RP11-209D20.2, RP4-700A9.1,
RP11-46D6.4, OR8H3, OR10A5, NIPA2P5, OR5AC2, NACAP5, RP11-15D14.1, EIF2S3, RANP7, RP11-46I1.2, ZBTB41, RFPL4AP7, STT3B, MTND4P3, UBE2D3P1, CTD-2183H9.7, PGAM1P1, RP11-294C11.10, AC062016.1, CLPX, RBMY1A3P, RP1-92C4.1, OR1F12P, PRAMEF11, TRIM53CP,
AC009237.5, RBMY2TP, RP11-747I9.1, CCNJP1, OR4A21P, LYPLA2P3, OR5D18, KRTAP10-10, FEM1B, RPS17P15, ATAD1, OR5J2, RP11-347H15.1, RP11-323C15.1, TUBB8P5, ZNF146, MED15P5, ASB7, RP11-458F8.1, OR6Y1, RP11-375N9.2, CTC-436K13.4, RPL23AP38, COPS8P3, FAM90A23,
CTC-523E23.10, IFNA21, RP11-113D19.9, KRTAP4-3, SELENOI, AC093166.2, IGLON5, ARPP19, AC019129.1, TMED2, RP11-74D3.2, RGPD8, OR7C1, TMEM167AP1, USP9YP13, RBM27, OR7E145P, AC069213.4, RP11-231I13.2, RP13-313G19.2, RP11-504E21.1, RP11-561N12.8, CTC-320C6.1, SPAST, MTX3,
HMGB1P30, CYP4F27P, RSL24D1, OR8F1P, RP11-1072N2.2, IBTK, MYF6, EIF4B, RP4-591B8.2, MRGPRX3, PRAMEF2, RP11-986E7.2, RP11-386B1.1, RP11-592H6.3, OR8B12, HSFY3P, RGPD3, VSX2, RP1-303A1.1, ZBTB33, OR7E33P, TCEA1, USPL1, TRBV19, RP11-41L14.1,
PGCKA1, GOT1L1, RP11-502M1.1, RP11-14K2.1, UBE3A, RPL3P11, IPO7, USP17L13, OR2A13P, OR13C6P, TDG, PRELID3BP6, HSPD1P15, RGPD4, FAM199X, CRNKL1, ZNF705CP, CTC-394G3.2, CANX, SERPINA13P, CTD-2516K3.3, OR51F1, KATNBL1P1, NR3C1, ADIPOR1P1,
PDHA1P1, CARNMT1, SNX18P9, MGAT2P1, RPS20P10, ART2BP, SIGLEC20P, RB1CC1, RP11-157L10.1, LTN1, VDAC2P1, RP11-114H24.2, OR7E106P, NAA50, ASTE1, AC005786.3, AC002366.3, SMC3, OXNAD1, HSPA9, VCF1, RP11-432F4.2, SMN2, RP11-383G6.4, RP11-698E18.1,
TMED7, GNG4, ERMP1, NKAIN3, PPP4R2, AC012314.19, RP11-203F10.1, RP1-197J16.2, YME1L1, ACTG1P13, ETAA1, AC016908.1, EPRS1, NCOA3, UHMK1, RBMXP4, BTF3, TNKS2, ATP2B1, TRUB1, PTBP3, DPP8, TRBJ1-1, RNF20, KIF5B,
RPS20P21, RP11-537I16.2, MINPP1, CTC-512J14.7, IDE, LDAH, ACBD5, MMD2, RPL7AP31, ELP1, ABC12-47964100C23.1, XPO1, SNRPGP18, TASOR2, ARFGEF2, PHB1P18, MAGT1, RP11-301G19.2, RPS5P3, TP53AIP1, JMJD6, OR1E1, FAN1, ATRN, SP3
